Organism: Homo sapiens
Source: miEAA, GO Annotations indirect mature

microRNAs (151):
hsa-miR-4687-5p, hsa-miR-6847-3p, hsa-miR-1227-3p, hsa-miR-1229-5p, hsa-miR-6514-3p, hsa-miR-4451, hsa-miR-6765-3p, hsa-miR-25-5p, hsa-miR-6506-5p, hsa-miR-6747-3p, hsa-miR-375-3p, hsa-miR-7704, hsa-miR-619-3p, hsa-miR-6079, hsa-miR-365a-5p, hsa-miR-615-5p, hsa-miR-373-3p, hsa-miR-301b-3p, hsa-miR-1248, hsa-miR-5697, hsa-miR-8073, hsa-miR-519c-3p, hsa-miR-4696, hsa-miR-301a-3p, hsa-miR-149-5p,
hsa-miR-5089-5p, hsa-miR-6727-3p, hsa-miR-874-3p, hsa-miR-339-5p, hsa-miR-4286, hsa-miR-6814-5p, hsa-miR-6868-3p, hsa-miR-562, hsa-miR-520a-3p, hsa-miR-383-3p, hsa-miR-7155-5p, hsa-miR-4475, hsa-miR-580-3p, hsa-miR-3183, hsa-miR-4735-5p, hsa-miR-4493, hsa-miR-4715-3p, hsa-miR-6086, hsa-miR-4650-3p, hsa-miR-302b-3p, hsa-miR-6776-5p, hsa-miR-4536-5p, hsa-miR-6077, hsa-miR-6770-5p, hsa-miR-129-2-3p,
hsa-miR-1976, hsa-miR-7977, hsa-miR-1301-3p, hsa-miR-31-5p, hsa-miR-21-5p, hsa-miR-6516-5p, hsa-miR-5193, hsa-miR-128-3p, hsa-miR-302e, hsa-miR-4722-3p, hsa-miR-153-5p, hsa-miR-1253, hsa-miR-4775, hsa-miR-216b-5p, hsa-miR-577, hsa-miR-7846-3p, hsa-miR-7111-3p, hsa-miR-519b-3p, hsa-miR-1225-5p, hsa-miR-101-5p, hsa-miR-660-3p, hsa-miR-548c-3p, hsa-miR-7851-3p, hsa-miR-519a-3p, hsa-miR-8485,
hsa-let-7a-5p, hsa-miR-484, hsa-miR-223-3p, hsa-miR-4723-3p, hsa-miR-454-3p, hsa-miR-302d-3p, hsa-miR-129-1-3p, hsa-miR-6852-5p, hsa-miR-658, hsa-miR-520d-3p, hsa-miR-150-5p, hsa-miR-1225-3p, hsa-miR-676-5p, hsa-miR-877-3p, hsa-miR-193b-3p, hsa-miR-221-5p, hsa-miR-6499-3p, hsa-miR-30b-5p, hsa-miR-615-3p, hsa-miR-1237-3p, hsa-miR-4683, hsa-miR-4753-3p, hsa-miR-1247-3p, hsa-miR-4635, hsa-miR-372-3p,
hsa-miR-619-5p, hsa-miR-5571-5p, hsa-miR-7-5p, hsa-miR-1281, hsa-miR-6778-3p, hsa-miR-3128, hsa-miR-4772-3p, hsa-miR-3202, hsa-miR-6809-3p, hsa-miR-1303, hsa-miR-365b-5p, hsa-miR-125b-5p, hsa-miR-1236-3p, hsa-miR-1250-3p, hsa-miR-218-5p, hsa-miR-6811-3p, hsa-miR-6769b-3p, hsa-miR-34a-5p, hsa-miR-4533, hsa-miR-4433b-5p, hsa-miR-124-3p, hsa-miR-6515-3p, hsa-miR-4670-3p, hsa-miR-3189-3p, hsa-miR-520e-3p,
hsa-miR-590-3p, hsa-miR-130a-3p, hsa-miR-4295, hsa-miR-555, hsa-miR-3529-5p, hsa-miR-6741-5p, hsa-miR-93-3p, hsa-miR-6779-3p, hsa-miR-4799-5p, hsa-miR-520b-3p, hsa-miR-6809-5p, hsa-miR-214-5p, hsa-miR-455-3p, hsa-miR-1224-3p, hsa-miR-3666, hsa-miR-3925-5p, hsa-miR-130b-3p, hsa-miR-302a-3p, hsa-miR-520c-3p, hsa-miR-377-5p, hsa-miR-379-5p, hsa-miR-4279, hsa-miR-335-5p, hsa-miR-708-5p, hsa-miR-302c-3p,
hsa-miR-3123

microRNA set: ATP generation from poly-ADP-D-ribose (GO:1990966)
